GO term: enzyme-directed rRNA pseudouridine synthesis
Species: Saccharomyces cerevisiae S288C
Database: Gene Ontology annotations
Description: The intramolecular conversion of uridine to pseudouridine during ribosome biogenesis where the enzyme specifies the site that becomes pseudouridylated without using a guide RNA.
Identifier: GO:0000455
Parent terms: is a rRNA pseudouridine synthesis
Aspect: biological process
Evidence codes: IBA biological aspect of ancestor; IDA direct assay; IEA electronic annotation; IMP mutant phenotype

Genes annotated directly (6):
- PUS5 (pseudouridine synthase PUS5): involved in, IDA PMID:25219674; IBA
- PUS6 (pseudouridine synthase PUS6): involved in, IBA
- PUS7 (pseudouridine synthase PUS7): involved in, IMP PMID:18332121
- PUS9 (pseudouridine synthase PUS9): involved in, IDA PMID:25219674; IBA
- RIB2 (bifunctional DRAP deaminase/tRNA pseudouridine synthase RIB2): involved in, IBA
- TSR3 (ribosome biogenesis protein TSR3): involved in, IDA PMID:27084949; IBA; IEA
